GO term: adenylate cyclase-activating glucose-activated G protein-coupled receptor signaling pathway
Species: Schizosaccharomyces pombe
Database: Gene Ontology annotations
Description: An adenylate cyclase-activating G protein-coupled receptor signaling pathway initiated by glucose binding to its receptor on the surface of the target cell, and ending with the regulation of a downstream cellular process.
Identifier: GO:0010619
Synonyms: activation of adenylate cyclase activity by glucose involved in G-protein signaling; activation of adenylate cyclase activity by glucose-triggered G-protein signaling pathway; activation of adenylate cyclase activity by glucose-triggered G-protein signalling pathway; glucose-sensing PKA pathway
Parent terms: is a adenylate cyclase-activating G protein-coupled receptor signaling pathway; part of glucose mediated signaling pathway
Aspect: biological process
Evidence codes: IMP mutant phenotype; TAS traceable author statement

Genes annotated directly (10):
- git1 (C2 domain protein Git1): involved in, IMP PMID:16489217; IMP PMID:8227198
- cyr1 (adenylate cyclase): involved in, IMP PMID:11238401; IMP PMID:11739717; IMP PMID:15831585; IMP PMID:21118717; 1 more
- cap1 (adenylyl cyclase-associated protein Cap1): involved in, IMP PMID:1550959
- pka1 (cAMP-dependent protein kinase catalytic subunit Pka1): involved in, IMP (part of regulation of aerobic respiration) PMID:19266076; IMP PMID:24928510
- hsp90 (Hsp90 chaperone): involved in, TAS PMID:21127511
- git7 (co-chaperone Git7): involved in, IMP PMID:8227198
- gpa2 (heterotrimeric G protein alpha-2 subunit Gpa2): involved in, IMP PMID:11238401; IMP PMID:1340462; IMP PMID:15831585; IMP (part of regulation of aerobic respiration) PMID:19266076; 4 more
- git3 (G-protein-coupled receptor Git3): involved in, IMP PMID:11014802; IMP (part of regulation of aerobic respiration) PMID:19266076; IMP PMID:24297439; IMP PMID:24928510; 1 more
- git5 (G protein beta subunit Git5): involved in, IMP PMID:11238401; IMP PMID:20139237; IMP PMID:24928510; IMP PMID:8227198
- git11 (heterotrimeric G protein gamma subunit Git11): involved in, IMP PMID:11238401
